Organism: Aspergillus nidulans FGSC A4
Source: Gene Ontology annotations
Aspect: molecular function
Evidence codes: IEA electronic annotation

Genes annotated directly (2):
- phb1 (prohibitin subunit PHB1): contributes to, IEA
- ANIA_02273 (DUF1770 domain-containing protein): enables, IEA

GO term: mitochondrion autophagosome adaptor activity
The binding activity of a molecule that brings together a mitochondrial membrane and an autophagosome membrane during mitophagy.
Identifier: GO:0140580
Synonyms: mitophagy receptor
Parent terms: is a autophagosome-membrane adaptor activity
